GOMF_AMINOACYLTRANSFERASE_ACTIVITY
Homo sapiens, MSigDB 2026.2.Hs, GO molecular function

aminoacyltransferase activity

Exact source: GO:0016755

Members (512):
RPGR, UBE3D, DTX3, LTN1, RFPL4AL1, RNF2, MGRN1, FBXO44, UBE2L5, UBE2H, MARCHF9, PHF7, VPS11, RNF43, RNF225, RNF166, TRIM64, RABGEF1, PIAS1, MIB1, MARCHF2, DZIP3, TGM2, TRIM38, TRIM40,
UBE2Q2, TRIM27, UBR5, DTX1, TMEM129, UBE2N, RNF141, UHRF2, BIRC7, UBR1, RNF38, MSL2, MARCHF10, TRAF7, MARCHF6, RNF4, ZNF738, TRIM22, ZSWIM2, ATG10, UBE2D3, NEURL2, E4F1, G2E3, MARCHF1,
TRIM60, UBE3C, XIAP, CBL, RMND5B, RNF212B, ZNRF3, RNF126, MYCBP2, NEURL1B, TRIM25, RNF25, TRIM24, UBE3A, TRIM34, BIRC8, PELI1, PRPF19, UBE3B, RNF121, TRIM68, RNF125, RNF185, AMFR, F13A1,
ATG12, RNF220, RNF187, RNF111, UBOX5, UBE2A, NEURL4, PCGF5, CHFR, UBE2C, TRIM15, RNF14, LONRF1, FBXO6, HERC2, C10orf90, ASB4, RNF151, TRIM51, DCST1, TTC3, RNF135, HERC6, CUL4A, MARCHF5,
NT5C2, ARK2C, HECW2, BFAR, IRF2BP1, KLHL42, TOPORS, MED17, BARD1, UBE2G2, RNF139, MKRN3, TRIM8, TRIP12, ATG3, ZMIZ1, RAD18, TRIM55, DCUN1D4, TRIM43, RNF133, NSMCE1, TRIM56, TRIM21, RAD54L2,
TGM4, PIAS2, HERC2P3, MED1, DCUN1D3, TRAF3, RNF217, RNF6, PEX10, SH3RF3, RNF175, ANAPC4, UBE2L6, MEFV, TRIM51G, TAF1, SHPRH, BIRC6, FBXL21P, RNF123, PEX2, TGM3, FBXO40, RNF34, HACE1,
RFPL4B, TRIM3, TRIM61, COP1, GGT1, TRIM47, IRF2BPL, ANAPC10, TRIM49C, TRIM32, TRIM43B, CDC23, TRIM64C, ATE1, UBE2W, RNF113B, SH3RF2, RNF168, WSB1, FBXO7, UBE4B, CUL5, FANCL, HERC3, QPCTL,
BRCA1, SH3RF1, FBXO2, FBXO4, TRIM69, HECTD4, RBBP6, RMND5A, LMO7, MKRN1, DTX2, NCCRP1, DTL, UBR7, NEURL3, ZNFX1, ZNRF1, RNF122, RNF39, RGPD1, CBLB, UBR3, HERC5, RNF19A, GGT5,
TRIM26, MDM2, MED31, NOSIP, JADE2, NHLRC1, RNF138, ZNF598, RC3H2, TRAF4, MED12, HECTD2, RCHY1, RNF182, FBXO21, TRIM65, FBXL3, MUL1, CCNB1IP1, DCUN1D1, TRIM73, UBE2E3, RNF144B, TRIM7, TRIM50,
PELI3, TRIM23, MKRN2, RNF214, OBI1, TRIM2, RNF183, EPB42, MARCHF4, RNF8, UBE2Z, RNF228, KLHL13, RNF213, TRIM52, PPP1R11, TRAF5, TRIM5, TRIM58, TRIM9, ARK2N, TRIM11, RNFT1, ANKIB1, UBE2NL,
UBE2B, FBXO3, MARCHF3, RNF31, UBE2D2, TGM5, TNFAIP3, CDC42, TRIM49D2, MARCHF11, RFWD3, ZNF451, MEX3C, RGPD8, UBE2R2, RNF215, RFPL3, TRIM71, CBLC, HECW1, UBE2T, ARIH1, MAEA, HECTD1, ASB1,
UBE2D4, DTX3L, MALT1, UBE2J2, TRAF6, TRIML2, RGPD5, RNF130, TRIM74, TRIM28, BSPRY, MYLIP, BRAP, TRAF3IP2, ANAPC11, KLHL21, PRKN, FBXO11, RNF7, ATG5, TRIM17, TRIM6, NEDD4L, QPCT, PELI2,
RNF150, UBE2G1, TRAF2, UFC1, RC3H1, MAP3K1, DDB2, TRIM16, UBE2S, FBXO10, ITCH, RNF44, MARCHF7, FBXW2, CUL9, SMURF2, SMURF1, UBE2D1, STUB1, ZNRF2, RBCK1, FBXW11, HDAC7, PIAS3, RNF152,
HDAC4, UBR4, MAGEL2, TRIM48, RFPL1, RNF216, RNFT2, PJA2, TRIM45, FBXO22, FBXO17, ZBED1, RSPRY1, CNOT4, RNF114, TRIM64B, AKTIP, RNF10, RING1, SUMO3, CBX4, LONRF3, RNF26, UBE4A, TRIM44,
UBE2F, RNF148, MED7, ZMIZ2, TRIM14, TRIM63, PIAS4, TRIM13, BTRC, UBE2U, UBE2E2, DTX4, MED21, RNF11, KIAA1586, VHL, RNF20, RNF113A, FBXL14, LNX2, RNF170, PJA1, TRIM41, FBXL5, TRIM4,
TGM1, UBE2O, HERC1, ZFP91, NEDD4, ATG16L1, SIAH2, TRIM66, RNF40, CDC34, RNF41, BIRC2, ARIH2, NFX1, TRIM72, RNF181, TRIM62, RGPD4, WDR24, UBL4A, RNF167, UBE2J1, WDSUB1, RNF146, SIAH3,
ASB12, RNF115, UFL1, FBXO27, NHLRC3, RNF212, HDAC6, RGPD2, KLHL20, HECTD3, MED10, FBXO9, RGPD3, DCUN1D2, RFFL, MARCHF8, LNX1, RAG1, RNF144A, TRIM75, RFPL2, FBXO30, CUL3, TRIML1, BCOR,
FBXL6, RNF180, RLIM, RNF13, UHRF1, HERC4, RNF157, MED30, RNF223, GID4, ARMC5, KLHL9, MED8, VPS18, UBE2L3, TGM6, PCGF3, RNF208, CBLL1, LONRF2, RNF103, TRIM36, TRIM49, TRIM54, MED11,
RNF186, TRIM37, CBLL2, ZNRF4, RNF227, UBE2QL1, RNF5, UBE2Q1, RNF145, UBE2M, TRIM33, PML, HUWE1, RFPL4A, HLTF, TGM7, RBX1, WWP2, PDZRN3, TRIM10, TRIM77, SHARPIN, TRIM35, PPIL2, BIRC3,
UBE2I, FBXO25, TRIM49D1, MID1, DCUN1D5, UBE2K, UBE2E1, RNF19B, UBA3, UBR2, MID2, TRIM39, RNF149, TRAIP, FBXO24, SYVN1, WWP1, ASB2, RNF169, RGPD6, LRSAM1, CUL2, RANBP2, RNF112, TRIM59,
MIB2, TRIM31, RNF128, CDKN2A, NEURL1, AREL1, TRIM49B, KCMF1, FBXL22, SIAH1, EGR2, NSMCE2
